GO term: recognition of apoptotic cell
Species: Macaca mulatta
Database: Gene Ontology annotations
Description: The process in which a cell interprets signals (in the form of specific proteins and lipids) on the surface of a dying cell which it will engulf and remove by phagocytosis.
Identifier: GO:0043654
Synonyms: detection of apoptotic cell; detection of apoptotic cell corpse; detection of cell corpse; recognition of apoptotic cell corpse; recognition of cell corpse
Parent terms: is a phagocytosis, recognition; part of apoptotic cell clearance
Aspect: biological process
Evidence codes: IBA biological aspect of ancestor; IEA electronic annotation

Genes annotated directly (3):
- FCN3 (ficolin 3): involved in, IEA
- LOC712405: involved in, IEA
- SCARB1 (scavenger receptor class B member 1): involved in, IEA; IBA
